single-stranded DNA binding
Rattus norvegicus, Gene Ontology annotations

Binding to single-stranded DNA.

Identifier: GO:0003697
Synonyms: ssDNA binding
Parent terms: is a DNA binding
Child terms with annotated genes: sequence-specific single stranded DNA binding (15); DNA/DNA annealing activity (10); C-rich single-stranded DNA binding (3); G-rich single-stranded DNA binding (2)
Aspect: molecular function
Evidence codes: IBA biological aspect of ancestor; IDA direct assay; IEA electronic annotation; ISO sequence orthology; ISS sequence or structural similarity; NAS non-traceable author statement; TAS traceable author statement

Genes annotated directly (44):
- Tdp2 (tyrosyl-DNA phosphodiesterase 2): enables, ISS; IBA; ISO
- Rpa3 (replication protein A3): enables, IBA; ISO
- Hmces (5-hydroxymethylcytosine binding, ES cell specific): enables, IEA; ISS; IBA; ISO
- Tdp1 (tyrosyl-DNA phosphodiesterase 1): enables, IBA; ISO
- Tsn (translin): contributes to, IDA PMID:9681436 | enables, IEA
- Ssbp3 (single stranded DNA binding protein 3): enables, TAS PMID:10524251; IEA
- Ybx1 (Y box binding protein 1): enables, IDA PMID:17893273; IEA; ISO
- Nol12 (nucleolar protein 12): enables, IDA PMID:16430885
- Shoc1 (shortage in chiasmata 1): enables, IBA; ISO
- Sprtn (SprT-like N-terminal domain): enables, IEA; ISS; ISO
- Rpa1 (replication protein A1): enables, IDA PMID:8463251; ISO
- Dmc1 (DNA meiotic recombinase 1): enables, IBA; IEA; ISO
- Mcm7 (minichromosome maintenance complex component 7): contributes to, ISO | enables, ISO
- Meiob (meiosis specific with OB-fold): enables, ISS; IEA; ISO
- Lonp1 (lon peptidase 1, mitochondrial): enables, IBA; IEA; ISO
- Mlh1 (mutL homolog 1): contributes to, ISO
- Pcbp1 (poly(rC) binding protein 1): enables, IBA; IEA; ISO
- Brca2 (BRCA2, DNA repair associated): enables, IDA PMID:12228710; IBA; ISO
- Jchain (joining chain of multimeric IgA and IgM): contributes to, IEA; ISO
- Ybx3 (Y box binding protein 3): enables, IDA PMID:8029009; IEA; ISO
- Hnrnpk (heterogeneous nuclear ribonucleoprotein K): enables, IDA PMID:15361071
- Hnrnpa1 (heterogeneous nuclear ribonucleoprotein A1): enables, TAS PMID:3005291; ISS; ISO
- Rpa2 (replication protein A2): enables, IDA PMID:8463251; IBA; ISO
- Mcm4 (minichromosome maintenance complex component 4): contributes to, IEA; ISO | enables, IBA; ISO
- Nme1 (NME/NM23 nucleoside diphosphate kinase 1): enables, IDA PMID:12010125
- Nucks1 (nuclear casein kinase and cyclin-dependent kinase substrate 1): enables, TAS PMID:12413487; IDA PMID:1627131; IBA
- Mcm6 (minichromosome maintenance complex component 6): contributes to, ISS; ISO | enables, ISO
- Ssbp1 (single stranded DNA binding protein 1): enables, NAS PMID:8482537; IEA; ISS; IBA; 1 more
- Polr3c (RNA polymerase III subunit C): enables, IEA; ISS; ISO
- Rnf138 (ring finger protein 138): enables, ISS; IBA; ISO
- Msh3 (mutS homolog 3): contributes to, ISO
- Pms2 (PMS1 homolog 2, mismatch repair system component): contributes to, IEA; ISO
- Anxa1 (annexin A1): contributes to, IDA PMID:10548514 | enables, IDA PMID:20655937
- Ptbp1 (polypyrimidine tract binding protein 1): enables, IDA PMID:1561080
- Nucleolin (nucleolin multifunctional protein): enables, IDA PMID:6311246
- Tsnax (translin-associated factor X): contributes to, IDA PMID:9681436
- Ercc4l1 (excision repair cross-complementing rodent repair deficiency, complementation group 4-like 1): enables, IEA; IBA
- Msh2 (mutS homolog 2): contributes to, ISO
- Cnbp (CCHC-type zinc finger, nucleic acid binding protein): enables, IDA PMID:7788528
- Mcm10 (minichromosome maintenance 10 replication initiation factor): enables, IEA; IBA
- Hmgb1 (high mobility group box 1): enables, IDA PMID:11024186
- Radx (RPA1 related single stranded DNA binding protein, X-linked): enables, IEA; ISS; IBA; ISO
- Ctc1 (CST telomere replication complex component 1): enables, IEA; IBA; ISO
- Ercc4 (ERCC excision repair 4, endonuclease catalytic subunit): enables, IEA; IBA; ISO

Genes annotated directly: enables, IEA; ISO (22):
- Palb2 (partner and localizer of BRCA2)
- Xpc (XPC complex subunit, DNA damage recognition and repair factor)
- Ercc5 (ERCC excision repair 5, endonuclease)
- Smc4 (structural maintenance of chromosomes 4)
- Rad18 (RAD18 E3 ubiquitin protein ligase)
- Pcbp2 (poly(rC) binding protein 2)
- Smc2 (structural maintenance of chromosomes 2)
- Neil3 (nei-like DNA glycosylase 3)
- Rtf1 (Rtf1, Paf1/RNA polymerase II complex component, homolog (S. cerevisiae))
- Mms22l (MMS22-like, DNA repair protein)
- Dhx36 (DEAH-box helicase 36)
- Dhx9 (DExH-box helicase 9)
- Blm (BLM RecQ like helicase)
- Samhd1 (SAM and HD domain containing deoxynucleoside triphosphate triphosphohydrolase 1)
- Rad51 (RAD51 recombinase)
- Twnk (twinkle mtDNA helicase)
- Rad52 (RAD52 DNA repair protein)
- Rexo4 (RNA exonuclease 4)
- Top3a (DNA topoisomerase III alpha)
- Alyref (Aly/REF export factor)
- Trex1 (three prime repair exonuclease 1)
- Top1 (DNA topoisomerase I)

Genes annotated directly: enables, IEA (5):
Ssbp2, Ssbp4, Ten1, Ybx1l1, Ybx2

Genes annotated directly: enables, IBA (9):
Aptx LOC120093168 Mcm2 Mcm3 Mcm8 Pola1 Rnf138l1 Rpa3l1 Smc6

Genes annotated directly: enables, ISS; ISO (10):
- Firrm (FIGNL1 interacting regulator of recombination and mitosis)
- Hmgb2l1 (high mobility group box 2-like 1)
- Ighmbp2 (immunoglobulin mu DNA binding protein 2)
- Nabp1 (nucleic acid binding protein 1)
- Hrob (homologous recombination factor with OB-fold)
- Hmgb2 (high mobility group box 2)
- Nabp2 (nucleic acid binding protein 2)
- Pou4f1 (POU class 4 homeobox 1)
- Stn1 (STN1 subunit of CST complex)
- Purb (purine rich element binding protein B)

Genes annotated directly: enables, ISO (22):
- Pura (purine rich element binding protein A)
- Hmgb2l2 (high mobility group box 2 like 2)
- Hnrnpu (heterogeneous nuclear ribonucleoprotein U)
- Setmar (SET and mariner transposase domain methyltransferase)
- Hnrnpdl (heterogeneous nuclear ribonucleoprotein D-like)
- LOC120098305 (DNA-directed RNA polymerases I, II, and III subunit RPABC3-like)
- Ercc1 (ERCC excision repair 1, endonuclease non-catalytic subunit)
- Spen (spen family transcriptional repressor)
- Polr2h (RNA polymerase II, I and III subunit H)
- Swsap1 (SWIM-type zinc finger 7 associated protein 1)
- Wdr48 (WD repeat domain 48)
- Fam111a (FAM111 trypsin like peptidase A)
- Rad51ap1 (RAD51 associated protein 1)
- Fubp3 (far upstream element binding protein 3)
- Rad51d (RAD51 paralog D)
- Ddx11 (DEAD/H-box helicase 11)
- Sub1 (SUB1 regulator of transcription)
- Cry2 (cryptochrome circadian regulator 2)
- Lrpprc (leucine-rich pentatricopeptide repeat containing)
- Hltf (helicase-like transcription factor)
- Fbh1 (F-box DNA helicase 1)
- Rad51b (RAD51 paralog B)

Shown not to apply (2):
- C1h19orf33 (similar to human chromosome 19 open reading frame 33): enables, ISO
- Park7 (Parkinsonism associated deglycase): enables, ISO

Further genes annotated to more specific terms (16):
- ENSRNOG00000069815
- Hnrnpa2b1 (heterogeneous nuclear ribonucleoprotein A2/B1)
- Hsf1 (heat shock transcription factor 1)
- Pcbp3 (poly(rC) binding protein 3)
- Pot1 (protection of telomeres 1)
- Pot1b (protection of telomeres 1B)
- Rad50 (RAD50 double strand break repair protein)
- Rad54l (RAD54 like)
- Recql (RecQ like helicase)
- Recql4 (RecQ like helicase 4)
- Smarca1 (SNF2 related chromatin remodeling ATPase 1)
- Smarcal1 (SNF2 related chromatin remodeling annealing helicase 1)
- Terf1 (telomeric repeat binding factor 1)
- Terf2 (telomeric repeat binding factor 2)
- Tp53 (tumor protein p53)
- Zranb3 (zinc finger RANBP2-type containing 3)
